Organism: Mus musculus
Source: Mouse Genome Informatics, Mammalian Phenotype annotations of single-gene genotypes

Genes whose perturbation gives this phenotype (13):
- Neurod1 (neurogenic differentiation 1): Neurod1<tm1Jle>/Neurod1<tm1Jle> PMID:9834183
- Syne2 (spectrin repeat containing, nuclear envelope 2): Syne2<cpfl8>/Syne2<cpfl8> PMID:26066746
- Irx6 (Iroquois homeobox 6): Irx6<tm1Chow>/Irx6<tm1Chow> PMID:23172916
- Aipl1 (aryl hydrocarbon receptor-interacting protein-like 1): Aipl1<tm1Mad>/Aipl1<tm1Mad> PMID:15582159
- Tmem135 (transmembrane protein 135): Tmem135<fun025>/Tmem135<fun025> PMID:27863209
- Atoh7 (atonal bHLH transcription factor 7): Atoh7<tm1Gla>/Atoh7<tm1Gla> PMID:15980246; Atoh7<tm1.1(Ascl1)Nlbr>/Atoh7<tm1.1(Ascl1)Nlbr> PMID:23481413
- Otx2 (orthodenticle homeobox 2): Otx2<tm12.1Asim>/Otx2<tm12.1Asim> PMID:24234651; Otx2<tm11Asim>/Otx2<+> PMID:24234651
- E2f1 (E2F transcription factor 1): E2f1<tm1Meg>/E2f1<tm1Meg> PMID:17608565
- Erc2 (ELKS/RAB6-interacting/CAST family member 2): Erc2<tm1Toh>/Erc2<tm1Toh> PMID:22933801
- Mef2d (myocyte enhancer factor 2D): Mef2d<tm1.2Tfur>/Mef2d<tm1.2Tfur> PMID:25757744
- Crx (cone-rod homeobox): Crx<tm1Clc>/Crx<tm1Clc> PMID:14730587
- Dscam (DS cell adhesion molecule): Dscam<del17>/Dscam<del17> PMID:19945391
- Cacna1f (calcium channel, voltage-dependent, alpha 1F subunit): Cacna1f<tm1.1Sdie>/Cacna1f<tm1.1Sdie> PMID:24163243; Cacna1f<tm1.1Sdie>/Y PMID:24163243; Cacna1f<tm1.1Sdie>/Cacna1f<+> PMID:24163243

Further genes annotated to more specific terms (23):
Amigo1, Amigo2, Bhlhe22, Bhlhe23, C3, C3ar1, Cabp4, Cfh, Cngb1, Dab1, Dscaml1, Fat3, Gnat2, Gnb3, Irx5, Myh10, Ppt1, Reln, Slc4a3, Sstr1, Sstr2, Tlr4, Vsx1

Phenotype: abnormal retina bipolar cell morphology
any structural anomaly of the cells that transmit signals from the photoreceptors to retinal amacrine and ganglion cells
Identifier: MP:0006073
Synonyms: abnormal retinal bipolar cell morphology
Parent terms: is a abnormal sensory neuron morphology; is a abnormal retina morphology
Child terms with annotated genes: abnormal retina rod bipolar cell morphology (22); abnormal retina cone bipolar cell morphology (9); absent retina bipolar cells (1)
